GO term: regulation of ceramide biosynthetic process
Species: Xenopus laevis
Database: Gene Ontology annotations
Description: Any process that modulates the frequency, rate or extent of a ceramide biosynthetic process.
Identifier: GO:2000303
Synonyms: regulation of ceramide anabolism; regulation of ceramide biosynthesis; regulation of ceramide formation; regulation of ceramide synthesis
Parent terms: is a regulation of sphingolipid biosynthetic process
Regulates: regulates ceramide biosynthetic process
Aspect: biological process
Evidence codes: IEA electronic annotation

Genes annotated directly: acts upstream of or within, IEA (4):
ormdl1.S, ormdl1.L, ormdl2.S, ormdl2.L
